Organism: Mus musculus
Source: MSigDB 2026.2.Mm, Mammalian Phenotype Ontology

Members (600):
Abca3, Abcg1, Abhd6, Acacb, Acad8, Ackr3, Acot11, Acot13, Acsm3, Acss1, Actb, Acvr2b, Ada, Adam17, Adam29, Adamts7, Adamtsl2, Adck2, Adcy3, Adgra1, Adipoq, Adprm, Adra2b, Adrb2, Agpat2,
Agrp, Agtr2, Ahcy, Aida, Akap9, Akr1b7, Akt1, Aldh1a2, Aldh1a3, Alkal2, Alx1, Amer1, Ampd3, Ang6, Angptl2, Angptl6, Ano1, Ap4e1, Apex1, Apln, Apmap, Apoe, Aprt, Arg1, Arhgef11,
Arl6, Arrdc3, Arv1, Asl, Aspa, Atf2, Atoh1, Atp2a1, Atxn1l, Bach2, Bbip1, Bbs5, Bcdin3d, Bckdk, Bcl3, Bclaf1, Bmal1, Brd2, Brs3, Bscl2, Bsx, C1ql4, C1qtnf2, C2cd5, Cacna1s,
Caprin1, Caskin1, Cav1, Cbl, Cc2d1a, Ccar2, Ccdc122, Ccdc7a, Ccdc80, Ccdc92, Ccny, Ccr1, Ccr6, Cd300lf, Cdk5, Cdk5rap1, Cdkl5, Cdkn1c, Ceacam2, Celsr3, Cep19, Ces1d, Ces1g, Cgn, Chd7,
Chrd, Chrng, Cideb, Cidec, Cisd2, Cldn12, Cldn2, Clic5, Clip3, Clstn3, Cnot3, Cnot6l, Col1a1, Col25a1, Col2a1, Col4a1, Comt, Cox7a2, Cox7a2l, Cpe, Crb3, Creb3, Crebbp, Crtc3, Cspg4,
Ctf1, Ctnnb1, Cux1, Cx3cl1, Cyb561, Cybb, Cyld, Cyp1a2, Cyp4x1, Cystm1, Daam1, Dach1, Dbx1, Dcaf11, Ddah1, Dgat1, Dhcr7, Dhtkd1, Dhx9, Dlg1, Dlx2, Dnal1, Dnmt3a, Dock1, Dok1,
Dppa1, Dusp1, Dvl2, Dvl3, Ecel1, Edn1, Edn2, Ednrb, Egfl7, Egfr, Egln2, Eif4e2, Eif4ebp1, Ep300, Epas1, Epc2, Epha3, Epm2a, Epo, Eprs1, Erbb2, Erbb3, Errfi1, Etfbkmt, Fabp3,
Fam167a, Fam3a, Fbxw8, Fcor, Fezf2, Ffar3, Ffar4, Fgf14, Fgf18, Fgf21, Fgf8, Fgf9, Fgfr1, Fgfrl1, Fgl1, Fkbp8, Flnc, Flvcr2, Fmo5, Fnip1, Fosl2, Foxa3, Foxg1, Foxo1, Foxo6,
Fst, Fstl1, Fto, Fus, Fyb1, Fzd3, G0s2, Gad1, Gad2, Gatm, Gba1, Gbx2, Gcgr, Ghrl, Ghsr, Git1, Gja1, Gm26330, Gnao1, Gnas, Gpat3, Gpd2, Gpr12, Gpr4, Gpr45,
Gpr50, Grcc10, Grem1, Grid2, Grin1, Gskip, Gsx2, Gt(ROSA)26Sor, Gyg1, H2-M3, Hadh, Hadha, Hba-a1, Hdac2, Helz2, Hif1a, Hif1an, Hikeshi, Hilpda, Hmgxb4, Hmox2, Hnrnpa3, Hoxa1, Hoxa11os, Hoxa2,
Hoxa5, Hprt1, Hrh3, Hspa1b, Hspa5, Icam1, Ifitm1, Ifng, Ift25, Ift27, Igf1r, Igf2r, Il10, Il13ra1, Il18, Il1r1, Il6, Ilf3, Immt, Impact, Inppl1, Ins2, Insm1, Irx1, Itgb1,
Itgb6, Jag2, Jam3, Jun, Kat6a, Kbtbd3, Kcna5, Kcnj11, Kcnj2, Kcnj3, Kctd1, Kdm3a, Kdm6b, Kif5a, Kifbp, Klf3, Klf7, Klhl29, Lama4, Lbp, Lclat1, Lcorl, Ldb3, Leap2, Lep,
Lepr, Letm1, Letmd1, Lgals12, Lgr5, Lhx4, Lhx5, Lif, Lipe, Lmf1, Lncenc1, Lnpep, Lox, Loxl2, Lpcat1, Lpin1, Lpl, Lrp2, Lrp4, Ltbp1, Ltbp3, Luzp1, Lypd3, Maf1, Mafb,
Mamld1, Man1a2, Mapk6, Mapk8, Mapk8ip1, Mapk8ip3, Marchf6, Mark4, Matr3, Mb, Mc3r, Mc4r, Mchr1, Mcrip1, Med28, Mex3c, Mfsd2a, Mgll, Mir146, Mir378a, Mir485, Mks1, Mlxip, Mmp20, Mn1,
Mogat2, Mpc2, Mpzl3, Mrps34, Msx1, Muc5b, Musk, Myc, Mymx, Myog, Nadk2, Nbea, Ncoa3, Ncor1, Ncor2, Ndn, Ndst1, Ndufa1, Nedd4l, Neu2, Neurod2, Nfib, Nfic, Nfkb1, Nkx2-5,
Nmral1, Nmu, Nos1, Nos3, Nosip, Npas3, Npbwr1, Npffr2, Npr2, Npy1r, Npy6r, Nr1d1, Nr2c2, Nr3c1, Nrg1, Nsun2, Ola1, Olig3, Oma1, Opn3, Optn, Or12d17, Ostn, P2rx4, Parp6,
Pask, Pax3, Pbx3, Pcx, Pde10a, Pdpn, Pds5b, Pdyn, Pecam1, Pex10, Pfkm, Phf14, Phf19, Phgdh, Phox2a, Phox2b, Pitrm1, Pitx2, Pkdcc, Plaat3, Plin1, Plin3, Plin5, Plxnd1, Pmch,
Pnn, Pnpla2, Pnpla7, Pnrc2, Polb, Pomc, Pon3, Pou2f2, Pou3f1, Ppa1, Ppargc1a, Ppargc1b, Ppp1r3g, Ppp5c, Prdm14, Prdx5, Prg2, Prkar2b, Prkce, Prkd2, Prmt3, Prop1, Prox1, Prrx1, Prss48,
Psen1, Ptf1a, Pthlh, Rad18, Rai14, Rap1gds1, Rapgef3, Rapsn, Rb1, Rbl1, Rbpms, Rcn3, Rhot1, Ripply3, Rnf20, Robo3, Ror1, Ror2, Rpl13a, Rps6kb1, Rspo2, Rufy3, Runx2, Ryk, Ryr1,
S100a1, S100a6, Safb, Samd4, Scd1, Scn2a, Scnn1a, Selenov, Sepsecs, Serpina3c, Serpine1, Sertad2, Sez6l, Sftpb, Sik2, Sik3, Sirt1, Sirt3, Slc13a5, Slc17a6, Slc18a3, Slc25a25, Slc27a4, Slc27a5, Slc2a6,
Slc38a10, Slc38a2, Slc4a4, Slc5a3, Slc5a7, Slc6a4, Slfn2, Sln, Slurp1, Slurp2, Smad2, Smarca4, Smpd3, Snta1, Snx5, Sod2, Sox10, Sox11, Sox14, Sox18, Sox5, Sp7, Spag17, Spop, Spp1,
Sqstm1, Srrm4, Ss18, Stac3, Star, Stat1, Stim1, Stk40, Strbp, Syne1, Synm, Tal1, Tanc2, Tbc1d1, Tbc1d4, Tcf21, Tent5a, Tfrc, Tgfb2, Tgfb3, Th, Thap11, Thrb, Ticam1, Timp3,
Tlr2, Tlr4, Tlx3, Tmem38b, Tmem68, Tmtc3, Tnfrsf1b, Tnks, Tnrc6c, Trhr, Trim37, Trip11, Trip6, Trps1, Ttn, Twnk, Tyk2, Ube3a, Ube3c, Ubl4a, Ucp1, Usp1, Usp22, Vcan, Vdr,
Vegfa, Vgf, Wdfy3, Wfdc2, Wfs1, Whrn, Wnk4, Wnt2, Wsb2, Xaf1, Xbp1, Xdh, Xrcc2, Ybx1, Ywhae, Yy1, Zbed6, Zeb1, Zfhx4, Zfp148, Zfp217, Zfp36, Zfp536, Zscan21, Zswim8

Gene set: MP_ABNORMAL_GAS_HOMEOSTASIS
anomaly in the processes involved in the maintenance of an internal equilibrium of gaseous elements in animal tissues or blood
Exact source: MP:0003948
